Disease: pernicious anemia
Species: Xenopus tropicalis
Database: Alliance of Genome Resources disease annotations
Description: A nutritional deficiency disease that is characterized by a decrease in red blood cells due to malabsorption of vitamin B12, has symptom fatigue, pallor, shortness of breath, glossitis, ataxia, and/or paresthesia, has material basis in atrophic gastritis, autoimmune disorder affecting the production or function of intrinsic factor, and/or genetic factors.
Identifier: DOID:13381
Synonyms: Addison's anaemia; Addison's anemia; Addison anemia; Addisons anemia; Biermer's anaemia; Biermer's anemia
Parent terms: is a vitamin B12 deficiency; is a megaloblastic anemia
Child terms with annotated genes: congenital intrinsic factor deficiency (1)
Evidence codes: IEA electronic annotation

Associated genes (1):
- cblif (cobalamin binding intrinsic factor): implicated via orthology, IEA based on CBLIF (Hsa)
